# Androgens Synthesis in Sebocytes

Organism: Homo sapiens
Source: Enrichr library Elsevier Pathway Collection
Set type: genes taking part in a curated pathway
Resource: http://www.transgene.ru/disease-pathways/

Genes (15):
- ADCY10 (adenylate cyclase 10)
- AR (androgen receptor)
- CD36 (CD36 molecule (CD36 blood group))
- CREB1 (cAMP responsive element binding protein 1)
- CYP11A1 (cytochrome P450 family 11 subfamily A member 1)
- CYP17A1 (cytochrome P450 family 17 subfamily A member 1)
- GNAS (GNAS complex locus)
- HMGCR (3-hydroxy-3-methylglutaryl-CoA reductase)
- HSD17B3 (hydroxysteroid 17-beta dehydrogenase 3)
- HSD3B1 (hydroxy-delta-5-steroid dehydrogenase, 3 beta- and steroid delta-isomerase 1)
- MC1R (melanocortin 1 receptor)
- POMC (proopiomelanocortin)
- SRD5A1 (steroid 5 alpha-reductase 1)
- STAR (steroidogenic acute regulatory protein)
- STS (steroid sulfatase)
